RNR4 (Saccharomyces cerevisiae): relations recorded in curated interaction databases

RNR4 interacts with CCT7 (IntAct) [PMID 19536198]; CCT8 (IntAct) [PMID 16429126]; DPH1 (IntAct) [PMID 16429126]; DPH2 (IntAct) [PMID 16429126]; ESS1 (IntAct/BioGRID) [PMID 16606443]; NAB2 (BioGRID) [PMID 19840948]; PWP1 (IntAct) [PMID 11805837, 16429126]; RAD53 (IntAct) [PMID 16429126]; RNR1 (IntAct/BioGRID) [PMID 10716984, 16537480, 16554755, 21336276]; RNR2 (IntAct/BioGRID) [PMID 9315670, 10535923, 10716984, 11526232, 11526233, 16429126 and 6 more]; RNR3 (IntAct) [PMID 16554755]; RPL3 (IntAct) [PMID 16429126]; RPN1 (BioGRID) [PMID 18757749]; SMC3 (IntAct) [PMID 16429126]; SSA1 (IntAct/BioGRID) [PMID 19536198, 23217712, 26217697]; SSA2 (IntAct) [PMID 16429126, 19536198]; TYW1 (IntAct) [PMID 16429126]; UTP18 (IntAct) [PMID 11805837].
RNR4 is in a complex with RNR1 (IntAct) [PMID 14681455, 16537479, 16537480]; RNR2 (IntAct) [PMID 14681455, 16537479, 16537480]; RNR3 (IntAct) [PMID 14681455, 16537479, 16537480].